# epithelium development

Organism: Danio rerio
Source: Gene Ontology annotations
Aspect: biological process
Further genes annotated only to more specific terms: 679
Evidence codes: IEA electronic annotation; IGI genetic interaction; IMP mutant phenotype; ISS sequence or structural similarity

The process whose specific outcome is the progression of an epithelium over time, from its formation to the mature structure. An epithelium is a tissue that covers the internal or external surfaces of an anatomical structure.

Genes annotated directly (4):
- irf6 (interferon regulatory factor 6): acts upstream of or within, IMP PMID:19013452
- lhx1a (LIM homeobox 1a): involved in, ISS
- spint1a (serine peptidase inhibitor, Kunitz type 1 a): acts upstream of or within, IGI with mmp9 PMID:26015541
- popdc1 (popeye domain cAMP effector 1): acts upstream of or within, IMP PMID:23019331

Genes annotated directly: involved in, IEA (56):
- dld (deltaD)
- eomesa (eomesodermin homolog a)
- ephb1 (EPH receptor B1)
- ephb2a (eph receptor B2a)
- ephb2b (eph receptor B2b)
- ephb3b (eph receptor B3b)
- ephb4a (eph receptor B4a)
- ephb4b (eph receptor B4b)
- hoxc3a (homeobox C3a)
- lef1 (lymphoid enhancer binding factor 1)
- mgaa (MAX dimerization protein MGA a)
- mgab (MAX dimerization protein MGA b)
- myrf (myelin regulatory factor)
- myrfl (myelin regulatory factor like)
- nfat5b (nuclear factor of activated T cells 5b)
- nfatc2a (nuclear factor of activated T cells 2a)
- nfatc2b (nuclear factor of activated T cells 2b)
- nfatc3a (nuclear factor of activated T cells 3a)
- nfatc3b (nuclear factor of activated T cells 3b)
- nfatc4 (nuclear factor of activated T cells 4)
- nfkb1 (nuclear factor of kappa light polypeptide gene enhancer in B-cells 1)
- notch1a (notch receptor 1a)
- rbpjl (recombination signal binding protein for immunoglobulin kappa J region-like)
- rela (RELA proto-oncogene, NF-kB subunit a)
- relb (RELB proto-oncogene, NF-kB subunit)
- runx1 (RUNX family transcription factor 1)
- runx2b (RUNX family transcription factor 2b)
- runx3 (RUNX family transcription factor 3)
- stat1b (signal transducer and activator of transcription 1b)
- stat2 (signal transducer and activator of transcription 2)
- stat3 (signal transducer and activator of transcription 3 (acute-phase response factor))
- stat4 (signal transducer and activator of transcription 4)
- stat5a (signal transducer and activator of transcription 5a)
- stat5b (signal transducer and activator of transcription 5b)
- stat6 (signal transducer and activator of transcription 6, interleukin-4 induced)
- supt6h (SPT6 homolog, histone chaperone and transcription elongation factor)
- tbr1a (T-box brain transcription factor 1a)
- tbx1 (T-box transcription factor 1)
- tbx15 (T-box transcription factor 15)
- tbx16l (T-box transcription factor 16, like)
- tbx18 (T-box transcription factor 18)
- tbx19 (T-box transcription factor 19)
- tbx20 (T-box transcription factor 20)
- tbx21 (T-box transcription factor 21)
- tbx22 (T-box transcription factor 22)
- tbx2a (T-box transcription factor 2a)
- tbx2b (T-box transcription factor 2b)
- tbx3a (T-box transcription factor 3a)
- tbx3b (T-box transcription factor 3b)
- tbx4 (T-box transcription factor 4)
- tbx5a (T-box transcription factor 5a)
- tbx6 (T-box transcription factor 6)
- tbxta (T-box transcription factor Ta)
- tbxtb (T-box transcription factor Tb)
- tp53 (tumor protein p53)
- tp63 (tumor protein p63)

Identifier: GO:0060429
Parent terms: is a tissue development; is a animal gross anatomical part developmental process
Child terms with annotated genes: neural plate development (8); morphogenesis of an epithelium (370); endothelium development (48); heart rudiment development (11); retinal pigment epithelium development (13); neural tube development (86); epithelial cell differentiation (223); embryonic heart tube development (119); pericardium development (2); somite development (88); renal tubule development (31); otic vesicle development (42); kidney epithelium development (61); skin epidermis development (8); epithelium regeneration (11)
